Organism: Dictyostelium discoideum
Source: Gene Ontology annotations
Aspect: molecular function
Evidence codes: IEA electronic annotation

Genes annotated directly (1):
- sqrdl (hypothetical protein): enables, IEA

GO term: glutathione-dependent sulfide quinone oxidoreductase activity
Catalysis of the reaction: a quinone + glutathione + H+ + hydrogen sulfide = a quinol + S-sulfanylglutathione.
Identifier: GO:0106436
Parent terms: is a oxidoreductase activity, acting on a sulfur group of donors, quinone or similar compound as acceptor
